peptidyl-prolyl cis-trans isomerase activity (GO:0003755)
Drosophila melanogaster, FlyEnrichr library GO Molecular Function 2018

Set type: genes annotated to a Gene Ontology molecular function

Genes (18):
- CG10907 (uncharacterized protein)
- CG11777 (uncharacterized protein)
- CG17266 (uncharacterized protein)
- CG2852 (uncharacterized protein)
- CG32845 (uncharacterized protein)
- CG3511 (uncharacterized protein)
- CG5071 (uncharacterized protein)
- CG7747 (uncharacterized protein)
- CG7768 (uncharacterized protein)
- CG8509 (uncharacterized protein)
- Cyp1 (Cyclophilin 1)
- cyp33 (cyclophilin-33)
- Cyp40 (Cyclophilin 40)
- Cypl (Cyclophilin-like)
- dod (dodo)
- Moca-cyp (Moca-cyp)
- ninaA (neither inactivation nor afterpotential A)
- Ptpa (Phosphotyrosyl phosphatase activator)
